MAP4K3 (mitogen-activated protein kinase kinase kinase kinase 3)
Homo sapiens, KEA3, GTEx.coexp library

Content: genes co-expressed with the kinase across GTEx samples

Co-expressed genes (300):
AAMDC, ABCC9, ABRAXAS1, ACVR2B-AS1, ADCY9, ADSS1, AFF4, AIMP1, AK3, ALKBH8, ALPK3, AMOTL1, ANKRD13C, ANKRD26, AP4E1, ARID5B, ARIH2, ARMC8, ART3, ASB2, ASH1L, ASNSD1, ATE1, ATRX, B3GALNT2,
BOD1, BPNT2, C1orf21, C21orf140, CACNA2D1, CAMK2D, CAND2, CAP2, CAPN7, CASP8AP2, CCDC127, CDC37L1, CDC5L, CEP68, CFL2, CHD9, CLASP1, CLCC1, CLIP1, CLOCK, CNBP, CNOT4, COPS2, COQ8A, COX11,
CSDE1, CUL4A, CUL5, DCAF6, DCAF8, DDX1, DDX19A, DEPTOR, DET1, DHX29, DIP2C, DMD, DNAJB6, DNAJC24, DYRK1A, E2F6, ECPAS, EEA1, ELP2, EPC2, ERCC6L2, EYA4, FAM185A, FAN1, FASTKD2,
FBXO11, FEM1B, FHIP2A, FHL1, FILIP1, FOXJ2, FOXJ3, FOXN3, FOXO3, FXR1, FYCO1, FYTTD1, GCFC2, GOLGA4, GPATCH8, HCFC2, HECTD1, HECTD2, HIPK3, HMGN3-AS1, HOXA7, HOXC-AS1, HOXC10, HOXC9, HSF2,
HSPB2, HSPB6, HYKK, ICE1, IMMP2L, IPO7, JMY, JPH1, KANSL2, KAT6B, KIF13A, KLF9, KLHDC1, KLHDC2, KLHL20, KLHL24, KLHL41, KPNA3, KPNA4, KPNA6, KRR1, KTN1, LAMC1-AS1, LATS1, LATS2,
LINC01376, LRP12, LRRC2, LRRC47, LTN1, MAP3K20, MBTPS2, MED13, MED13L, MEF2D, MID2, MIR4458HG, MITF, MNAT1, MTR, MTREX, MTX3, MYOZ1, MYPN, NAA25, NAA30, NAF1, NCKAP1, NDUFAF5, NDUFS4,
NEXN, NFE2L1, NFIC, NHLRC2, NIPSNAP2, NIPSNAP3B, NR1D2, NR2C1, NUP133, OPTN, OTUD4, PAIP1, PCGF6, PDE4DIP, PDLIM3, PDLIM5, PEX1, PFKM, PM20D2, POPDC1, POPDC1-AS1, POPDC3, PPP2R3A, PRKAA2, PRKAB2,
PRKAR2A, PRKRA, PTPN14, PTPN21, PUM1, PYGO1, RAB12, RAD1, RALGAPA1P1, RAP2C-AS1, RBM24, RBM28, RC3H2, RCOR3, RDH14, RERE, REV1, RHOBTB1, RIF1, RMP64, RNF217-AS1, ROCK2, RPP14, RPRD2, RPS6KB1,
RRN3, RRP15, RWDD2B, SATL1, SBDS, SEC24B, SEMA6C, SESN1, SETD7, SGCA, SGCB, SH3BGR, SHPRH, SIRT1, SIX4, SKIC3, SLAIN2, SLC19A2, SLC25A12, SLC25A46, SMAD4, SMAD5, SMG1, SNX13, SOCS5,
SOS1, SRPK3, SSPN, STAG1, STRN3, SUCLA2, SUN1, SVIL, SYNC, SYPL2, TACC2, TAF3, TATDN1, TBX15, TEAD1, THUMPD2, TMEM38B, TOB2, TRDN, TRIM32, TRIP11, TSTD2, TTC21B, TTC33, UACA,
UBE2Q2P1, UBE3A, UBE3C, UBFD1, UBR1, UBR3, UBXN2A, UFSP2, USO1, USP13, USP24, USP47, UTP11, VEZF1, VEZT, VPS37A, WBP4, WDR70, WWP1, ZBED6, ZBTB44, ZBTB8A, ZC3H6, ZCCHC4, ZCWPW2,
ZFPM2, ZFYVE9, ZNF106, ZNF112, ZNF17, ZNF181, ZNF197, ZNF32-AS2, ZNF343, ZNF354C, ZNF383, ZNF420, ZNF502, ZNF507, ZNF527, ZNF566, ZNF568, ZNF629, ZNF639, ZNF644, ZNF879, ZRANB1, ZSCAN21, ZXDA, ZYG11B
